Organism: Homo sapiens
Source: Enrichr library Azimuth 2023
Set type: marker genes of a cell type
Resource: https://azimuth.hubmapconsortium.org/

Genes (9):
- KCNIP4 (potassium voltage-gated channel interacting protein 4)
- PLVAP (plasmalemma vesicle associated protein)
- PLPP3 (phospholipid phosphatase 3)
- HSPG2 (heparan sulfate proteoglycan 2)
- ASIC2 (acid sensing ion channel subunit 2)
- CHRM3 (cholinergic receptor muscarinic 3)
- MIR99AHG (mir-99a-let-7c cluster host gene)
- LDB2 (LIM domain binding 2)
- MEIS2 (Meis homeobox 2)

Set: Fetal Development-L2-Kidney-Vascular Endothelial Cells
